# r8 part of the paragigantocellular nucleus

Organism: Mus musculus (genes given as human orthologs)
Source: Harmonizome dataset Allen Brain Atlas Adult Mouse Brain Tissue Gene Expression Profiles
Set type: tissue
Association: gene-tissue associations by differential expression of gene across tissues
Measurement: gene expression by in situ hybridization

High expression (1636):
RPF1 PARVB PLSCR5 TBKBP1 MYO18A EXOC3L2 CNDP1 AXIN1 GARNL3 KLRG1 BLTP3A JMJD8 PEAR1 PTCHD1 ASIC2 PRORP PARP1 SETD7 KPNA2 TMEM150C AURKB BIN3 TRPM1 SH3PXD2A HILPDA
SYCP3 ADAM17 ITGAL CCDC34 TENT5D PPP1R3A TRMT10B NEK6 CDC16 HEATR5A GREB1L TXNDC8 RRAGB PFKFB1 SPATA20 LIPM ITGAE UTP14C KRT35 CRH ELF4 GABRG1 IRF7 DNAH11 PIK3C3
C1orf210 GPR26 ALLC MED19 OVCA2 STAC CD5 ENGASE CRABP2 GPR45 ZC3HAV1L RETN EFR3B BPIFA3 MCM3 PTPMT1 TRIB1 PATL2 OR2C1 THADA PARPBP PLA1A ZNF462 ELAC2 TMC6
SNX14 ENO1 DSG2 RIBC1 ACSL1 C18orf32 TSHB SMOC2 DECR1 PEX5L CD300LG RTTN FAM170A KMT2C IQCJ ARRDC2 SPMAP2L ADAMTS16 ANO2 GPSM3 GBA1 MCM6 IL10RA MANBAL PALB2
ASF1B ENTREP1 CLDND2 HTR2A CAMK1 PAQR8 OR11A1 KRT4 HSPA12B TMEM114 AGR3 SCARB2 RASSF2 ENPP4 HACD1 TOPBP1 RGS19 POU4F3 SPOPL SPAG9 MAGEB18 SLC22A13 ACP6 B3GALT1 IBTK
TMEM169 METTL26 GJD2 PLAC8 DERL3 GAPDH SH3BGRL2 ZFAND2B SEMA4F TUT1 BRCA1 KCNJ12 ZNF408 IL20RA RPL7A LYRM4 TAGLN3 ZNF786 PSEN1 GALNT18 PTCRA CMSS1 AIF1 KCNG1 GSX2
TRPV1 C1QTNF9B VRTN TRAK1 FJX1 DPYSL4 TESK1 CD164 APOC2 SMARCAL1 TOR4A MPDZ FHIP2A ZNF438 ESF1 ADAM19 KLHL38 MYO6 KLB VEPH1 IFT54 HEATR6 FRS3 ZDHHC21 P2RY14
MTF1 HOXD3 AWAT1 GSDMD RNF7 PRSS35 DND1 CNTNAP2 UBE2Z TTC34 KRTCAP2 CXCL3 LOC100129361 CCNDBP1 DBT DNAAF9 PLCXD2 NRCAM CATSPERB LRRC10 WBP2NL TMUB2 GPRIN2 MKI67 OR51F2
ADAMTS10 G6PC1 STK3 ELMOD3 PMEL APOE GFER ATP1B4 AIPL1 MAML3 B4GALNT2 MEIS3 GBE1 OS9 ZBTB21 MFSD6 RAD9B GALNT15 NUP133 PRSS33 TEX55 DNMT3A ABHD8 AIFM2 DDX11
SMIM14 KCNA6 RGS17 RHOA MALSU1 HSPA13 AJAP1 ZNF750 NAA60 BEAN1 C16orf78 POLR3E TGM4 GPR139 PURG SH3RF3 KDM2A SLAMF6 BPIFB2 DCDC1 GRAMD2B POU4F1 OR2T6 CDKAL1 JKAMP
PGM1 RBM19 ACACA EIF4EBP3 CYP2C18 UNC5B ABTB2 SAXO1 DRC10 ATAD2 MLXIPL OBI1 RIMS4 IGF2R ARMC7 ZC3H11D AGO2 INSIG1 TMC1 PDE4B TMEM204 FRMD4B ZNF628 IQCK GEMIN5
TWNK ZNF496 LSM14B PASK SGO2 SLC35F6 NOP16 COPS3 PTK7 TAFAZZIN CDKN2B AMPD3 DPT SLC35G2 SLC1A2 SGF29 LGI2 OAZ2 TRAM2 ZNF362 DOK5 JUNB SERPINI1 RAD54L2 DNAJC6
TRAF4 CD84 REM1 BACE2 TAF11 SLC2A5 TMEM60 CRIP1 ZNF618 IFNG UTS2B EIF2S3 RBM4B TMCO4 KCNJ16 DSC1 LHX5 RFTN2 YJU2B EEA1 QNG1 ADAM11 LMO2 MORF4L1 ARHGEF17
KCP BCAP31 ABHD11 TMPRSS11F CHMP2A MAST4 TRMT6 THUMPD2 RNF222 BRAP SYT8 RAB26 SORT1 CD274 SLC9A6 CHURC1 SLC2A4 PREB PRDM14 KIF1A AKAP6 PIGW PRPH2 FAM171A2 UBE2W
RRAGC DBNL PFN1 SACK1C MPZ PCNX3 ZNF639 NECAB2 GTF2B RAD54L TCFL5 ERCC6L TAFA5 TUT4 ZDHHC22 KLHL28 NMU HOXD12 ZNF235 MAPRE1 PKN2 LRWD1 MTR OCM RASGRP3
CAVIN1 STBD1 TNNT2 ANO9 PRPF40B LRRC10B ATP2C2 SLC18A1 XKR5 SCN7A GRIN3B TBC1D31 RAB20 IL5RA LYZL1 FASTKD2 MRPL57 SFRP4 SLC33A2 HOXC4 DMBT1 C10orf62 UTP15 MOK ALX1
RUFY4 CTF1 NDUFAF1 CALB1 MGAT5B CBX2 VEGFB TMEM163 COL24A1 SERPINF1 RBBP4 NEFL BIRC3 KLC4 GAB3 RBP4 GPER1 CASKIN2 PNPT1 SLC35B4 HSD3B1 KCNE3 FHIT AFM OLIG3
CD80 PHF21B RAD54B EMILIN3 ZNF48 AQR LYG2 THRA PCSK4 KMO LY6G5C SUCNR1 BTBD1 CASP8AP2 TMC4 RNF213 MAF1 CASS4 DNMT3B LETMD1 ABHD10 OR1M1 TAF1D EPB41L1 ROPN1L
ZNF524 RNF115 RHOB ELL3 RAB11FIP5 IGF1 SEMA6C DMAC2L TAS2R38 SDR16C5 C1GALT1C1 FAN1 PLD5 GAMT H3C8 CNIH3 SAMD4A GATAD1 ZFX MTMR7 MINDY1 KLF7 EIF3F EPHB4 REG3G
CEBPG LIG1 C3orf52 MSMO1 BCAT2 CPSF2 ERAS ATP11A EIF4ENIF1 CLASP2 DENND4A TMF1 PPM1D CTSV PUS3 CBX8 GPT PLA2G4A QPRT UCK1 IL12RB1 MGARP IFNGR1 SLC39A9 ACTA2
AGPAT2 ERICH1 TEX28 CREB3L1 NTF4 PLEKHG4 PIK3R5 FBXO17 SNTG1 CCDC66 ZNF513 SETBP1 PLA2G4F CHST3 CLCN3 PLIN4 SRGAP1 SINHCAF ADAMTS13 FAM170B REG1B SIN3A S100A10 OSR2 SLU7
BAZ2A ADI1 FAM217A GNAZ FOXR1 PCGF3 PRRG4 PRODH2 FIGNL1 UGT2A3 FMO3 UROD SHISAL1 RAB22A ENDOG DENND2C BSND RPL4 ARHGAP42 COL19A1 BIVM MYRFL OCIAD2 SLC51A PID1
SPECC1 BMPR2 TGFBR3 F7 TTC9 LGR5 NODAL KCNRG LRRC34 MARS1 HGS WDR31 ROMO1 ZFYVE9 LRRC72 NDUFB2 HPCA MTNAP1 MAP4K5 ACSM4 FSIP1 DSE YPEL5 COP1 YTHDC2
SLC6A15 CNTN4 KLHL25 LRRIQ4 CTSW RAB29 MRPL30 CCT4 RUNDC1 GCNT2 PHF12 IGFBP3 IFT70A SLCO6A1 PRKCH PHYKPL SPN TLK1 TMEM160 HUNK OGFOD3 UBQLN3 KCNMB2 BCORL1 PRKCA
L3HYPDH SURF1 MBD4 ADRA1D CRTAC1 TRIM63 PIGV PNRC1 ABCA4 ANKRD61 SYT1 SCTR SPATA3 APLF BPNT1 RHBDF1 STMN4 CCNE2 NKG7 NDUFA2 FMC1 PFAS DCTD WDR72 UBE2D1
C11orf58 PXMP4 NIPA1 COL9A1 PATZ1 RNF20 LOC101929327 TBX6 XRN2 ZPR1 GSTM4 HAUS2 EMD TADA2B SCEL RRAS RYK GPR142 RCL1 HPX POU2F3 PARD6G BPNT2 ODAM PNPLA6
ZFP41 ABLIM2 OTOL1 FGD4 CPNE4 GPHB5 SLC6A6 NPVF TOP2A GABRA6 FCER1A ERBIN ZNRD2 IRAK1 ST8SIA4 GLRA2 MPP4 WNT7A SALL3 SKA1 TNK1 ELOA ZNF366 APBB3 KRT31
RPUSD4 OR10V1 SEMA4C PDPN ATOSB HAO2 SLAMF1 NDUFAF2 SPRR1A TSR3 TFPI VPS35L SHISAL2B TULP4 AMOTL1 CCSER2 NOL7 COA8 GP2 DHRS9 DNAAF2 DRAM2 ANKRD33 RWDD2B LPO
MUM1 ZDHHC9 CYB561D1 NANS GIMAP8 PCBP3 ZNHIT2 NAGA DDAH2 UBASH3A ARF4 CFAP36 ATP5F1C SLA PRELID3A MON1A GAB1 ASCC3 CRACR2B CCNA1 GPR75 GNG3 TCTA GFAP GALM
DMRTA1 DLGAP3 WDR18 PTS PTPN20 PARN LIN54 GIMAP4 PPY LEPROT NOC3L TIMM22 MC3R DMC1 TMEM97 ZNF358 COX16 DSTN EBP MORN3 COL25A1 OR1S1 VWA5B1 LAMTOR1 OR10Q1
LCN10 CLASP1 BACH2 AKT1S1 NATD1 ABCC5 PLCL1 HOXD8 TRIM26 ALAS2 TRAPPC3L MED18 ZNF827 GCNT3 NHP2 CELSR1 SARS1 GPANK1 SEC63 GTPBP8 DEPDC5 DYDC2 ADHFE1 MYB GPR158
LETM2 PALM2AKAP2 KLHDC2 MSH6 PSENEN LRRC15 FAM120A APBB2 BUB1 SAMD15 PSME2 DENND4B DBP UBE2N LCN9 GUCY1B1 TBPL2 CCT7 LIN7A HDDC3 ARID4B PTPRT POGLUT2 WNT8B EXOC5
ZNF3 RBBP5 KIT TNNI3 ITLN1 EARS2 LRRC8A DNAJB4 ZBTB6 G6PD C2orf42 SGSM3 CCNL1 TBX21 SULT4A1 IP6K2 RNF152 DUSP2 FMN1 ZNF865 RANBP1 LRP2BP ZNF665 REC114 CDC50B
PWP1 MAP3K11 RPL30 DCST1 SZT2 UGT2B28 KIF13A EVPL RAB39A ASPG NUF2 APLNR PAK6 DENND10 RAB6B INTS6L SPTSSA CYB5A CNNM1 ZNF251 ACTR3 SMC5 BTBD3 FNDC11 KXD1
CEP164 SNF8 NR1H3 HIKESHI CDC42EP5 SMPD1 PTPN18 FADS3 RPS8 OR13J1 KANSL2 SLC23A3 SERAC1 NOD2 GPR183 PEX7 CNTN6 PHKB CDC5L ZC3H12C PDE8A SARDH PSMB1 CACNB3 PIK3CA
SLC24A4 SLC38A9 GALNT1 ERAP1 UBXN1 OPA3 ZC3H6 ATP5F1A TEDC2 TMEM54 RPH3A MOCOS CIMAP1A HOXD4 TPPP3 EPB41L5 TMEM171 C16orf95 PKD1L2 WDR25 WDR76 DPAGT1 MYOT CST7 TMEM220
P2RX4 ANKK1 GAL CLDN12 ME1 XPNPEP2 DYNC1LI2 NR2C2 MYPN AKNAD1 SLC25A11 GTF3C4 ADAMTS14 FUT4 KIF2A TMEM266 CFAP20 IRAK1BP1 APCS IHO1 PAK2 KANK3 AIRE USP53 CASR
SLC4A9 DHCR7 SPMIP8 ZNF503 PITPNM3 TROAP AURKAIP1 MIP BDP1 TMC3 NDRG2 HDAC5 HDHD3 RASA1 EPPIN-WFDC6 ELOC REEP6 FAM178B KRTAP15-1 ZNF518A CNIH1 COPS6 FAH HINFP TMEM186
FOSL2 STAT5A RPAP1 KPNB1 SHH MEN1 TSSK3 FXR1 PRDM2 UBR4 HIVEP1 RACK1 NAA25 GPR153 FGF19 SLC10A5 ATXN7L3 KRT1 STK38L SPEN DNAJB7 APOB SNAP29 RAB33B HEXA
PDCL ZBTB39 FOXL1 NME4 DEPDC7 PROM2 SNCG PCCB SGK2 APAF1 CP TNNI3K METTL14 FOXO4 CREG2 FSTL1 LIG3 C1orf21 PRDM10 SPINT4 LCA5L C2orf81 ZNF2 HELZ HYPK
TRIP13 RABL3 NEUROG2 ZDHHC4 NDST2 CD48 TIGD4 ARMCX5 MYL12B ALG9 TLE6 PLA2G1B PDRG1 RPL15 MYOZ1 SAMD3 EIF4G3 NCOA4 KCNJ8 GOLGB1 BAZ2B EIF3D CETN3 HGH1 SMURF1
ETNK1 COL4A3 ACTR5 TAAR2 DNAH8 CENPF ISG15 PXYLP1 LILRB3 EZH1 BEND3 SEMA3B ASPHD2 KLHL34 TMED5 NPAS4 MYH7 NFAM1 SMTNL2 SUOX TPST2 ATP6V0B IL17RD TEX2 GDF15
ODF2L CCS SFRP2 ALDH9A1 ZBTB10 SGSM2 LOC100129520 CDCA2 KHDRBS3 H1-2 GFI1B GLT1D1 ASPDH FDPS NME2 PLEKHM1 LY6G6D APOA2 SDF4 GTSE1 CENPK PEX11B VANGL2 RNF151 FBXO2
POLR1C FLOT2 RGS3 DNMBP BIN1 GTSF1 KLHL14 MPP1 NLRC4 TNFRSF13C PLA2R1 WDR45 P2RX7 TSC22D1 NFKBIE UBE2O HSF4 NUFIP1 GIN1 ESPL1 SPATA32 ANGPTL1 ZNF488 ADAMTS6 CIT
FASTK NUDT22 THAP1 PNMT LIN9 C1GALT1 LOC101928991 LIMK1 CRABP1 POU2AF2 CAPN3 SCN9A HSPA14 PSMC2 MRPL33 CDKL4 CSNK2A2 MR1 BCAS2 FAM227A EDEM1 NDRG4 SLCO3A1 ISYNA1 DAP3
AFF1 AVPR2 CPN2 PPT1 SRSF9 HEPACAM2 SELENOI GPR88 DLX5 RBBP8 TAOK2 RHOT1 DNAJC18 NDNF DYRK1B DHDH PKD2L2 KCNA3 OR52I2 NFE2L2 KLHL26 PAQR5 TXNRD2 SUPT3H LVRN
DLX2 RTL8C TTC39A TTF2 UXT UBE3C CCDC110 ANKRD46 XRCC4 FAM180A HDGFL2 TDRD3 SERPINA1 PSKH1 CLIC5 COL22A1 ATP7A CCNB2 TMEM185B GPI MAP3K20 SYAP1 ARID1A PTGDR2 TBC1D9B
LRP2 HOGA1 SLC16A14 FAM124B ATP9B IFT70B ZNF365 NUCB1 IL1RAPL2 ARHGEF16 AARSD1 CIB3 AQP5 CPNE8 BARX2 NLRX1 BIRC5 KLHDC10 COG7 RUNX1 CYP1A1 TGDS PSAPL1 TTC27 UTP6
TRIQK CSNK1G3 METTL21A MAPK3 CSHL1 ABCB8 SPRYD7 TRIM28 PLET1 CPA6 RANBP6 NDP MYH13 SHQ1 IKBKB SYCE2 SCAMP1 MTCH1 TXNRD3 ADGRG4 COL15A1 GBP3 PSMD7 AOC3 MAP1A
ACKR2 UNC13C BRCC3 GEMIN4 HMGB4 METTL4 FECH IL1R2 BTK HLX PPCS CNTN1 RANBP3 BDKRB2 SLC33A1 TWIST2 COLEC11 SERPINA10 HOXB4 WNT4 CABP4 ADCY3 LDHD NR1D1 CENPP
CLDN9 MGAT2 HMX3 TEX44 FBXL21P DCSTAMP MGME1 CHM CTRL GTF2A2 ZP2 C19orf67 IL17RC KIF13B FOXF1 MRGPRG NACA KLF6 NKAP ZFYVE26 UGT1A6 WDR55 SUCLA2 ERF EPRS1
RPS6KA2 DOK4 TRIP11 NUS1 XIRP2 MOSPD3 ELF3 SMURF2 FIG4 ASB1 ZC3H8 C3orf38 KRT17 ITSN2 KDM6A TJP3 OR4B1 CCDC61 TMEM184B PRKD3 HEMK2 FOXP4 RNF6 PADI2 EPB41L3
TBXA2R PHLDB2 ELAPOR2 GPHA2 RPL13A RPS6KL1 ST18 FAM20C SPOCK2 NOL3 MBP DDR1 SEC16A PSMA6 PURB ATP6AP2 PIGX HSF2 FRG1 LNPEP NMNAT2 GPRC5B SFRP1 FGFBP3 DPH7
ZSCAN12 SLC15A3 NDUFS8 FAF2 TMCO1 EIF6 BCAR1 KANK1 CRISP2 IGSF3 PDZK1IP1 PIK3CG SRARP ADPRH HOXA3 C1QTNF6 LRP11 SOX6 PAX9 RTKN ETAA1 MCM9 PARVG SLC38A10 CHEK2
ALPG SCRN3 USP49 STARD10 PRSS50 VCP SLC25A39 TADA2A CYTH2 LMX1B GBX2 DPYSL5 SLC9A5 FBP1 ALOX5 SLC25A31 PSMD13 KLHL9 KLHL31 TRPC3 NHLRC3 TFEC TCP11L1 EPHA2 ADH5
CIDEB SUCLG1 TULP3 RPS27A MARCHF1 ZSWIM7 FCER1G UPK1B NELFE NDUFA7 CATSPER1 MLXIP HOXD10 GPN2 NFATC2IP ZBTB4 FSD1 CCL20 RCC1L ARHGEF19 SRP14 PRR23A HOXC13 TMBIM4 RPP21
LAD1 ZNF208 GLDN DENND3 SELENOP LILRB4 AKR1D1 GFPT2 PSMD1 TSC22D4 APC2 PGCKA1 OLFM2 CLCC1 RPS18 LYZL6 CTSS NEK3 DNASE1L1 C10orf71 MRFAP1 PUDP BRD2 MARCHF4 CDC73
PTPRR LYPLAL1 FGB IPO13 SOX15 LYRM9 STMN1 GREB1 NDUFA1 HNF4A USP50 SH3GLB2 ASB5 TRIM14 SMIM12 OR4M1 IL1A RNF144A HMBOX1 PADI1 CXCR2 RBIS NRG2 UBA2 PDE9A
TRAF3 C1orf174 MIX23 SASS6 EML6 SLAMF9 FOXK2 PTGER1 BMPR1B SEPHS1 SLC22A2 SLC12A4 MTOR CAV1 CD109 CD79B CRYBB1 IQCH SPMAP2 TOP3B NR1H2 GAS2L1 LAX1 AMT STX19
AKAP3 C1orf74 SLFN5 OR7A17 LUM GPX7 GJA8 CYP4A11 TMEM255B ERP27 TESMIN MYDGF YWHAZ PTP4A3 NR3C1 FBXO47 RPL27A VAPB FRRS1 GALNTL5 SNX27 CPNE6 MBNL3 LOC728637 CLCN1
IQSEC1 NECTIN3 CREBZF CLYBL IL6R RRP15 FKBP9 STAT4 PPP2CB HTR2B L3MBTL4 PSMA7 AKAP1 NPRL3 MRNIP CD164L2 CXCL16 WDR70 KCNH2 PPARG CPLX4 RFX3 GNGT1 SOS2 LOC102288414
ATP6V0A4 TLN1 RBM18 EPS8L3 CD3E ELOVL6 ETS1 TBCD MORF4L2 RLBP1 METTL22 CAMSAP3 SYNJ2BP ESS2 VCPIP1 STAG1 EMB WDFY4 CCDC97 SHD CDKN2AIP MYC SOX8 MBL2 DPEP3
INHBC CYP2U1 TRIM24 ADORA3 FAM171B MAN1B1 ERI1 DPY19L2 ZNF367 PIK3AP1 FGL2 FBXO28 SKIDA1 UTP14A COPS9 EHMT1 FBXO36 RNF183 MFSD6L PHACTR3 FSHR HMX1 WDHD1 PANX3 ATG16L1
TMPRSS5 BNIPL ALPK1 SLC40A1 RGS14 DPH6 SKIC3 ZFHX4 ADCK1 PSMB6 ZHX1 DKK4 AEN GPR155 FBXL13 ARL5B S100A5 CTDSPL VPS4A C4orf17 NUP153 IGBP1 NEURL1B HNRNPC LRRC8E
RTCB AMZ1 PIGF CKAP2L HIF1A ATP5PB NR5A1 SRP68 PDK3 EDF1 SSH2 FAM221A EPHA8 ACSL4 GPN3 LIPH SEPTIN10 PHB1 EFHD1 OR51A7 PDIK1L TDRD1 IL13RA1 PCLAF IDH3G
SPESP1 SSNA1 SH3BGRL3 NUPR2 MED4 CDK14 SLC26A5 ZIK1 RBM44 FAM209B TBC1D8B

Low expression (5):
PSMC3IP, ZNF426, SVEP1, SIKE1, BCL9
